Organism: Homo sapiens
Source: miEAA, GO Annotations indirect mature

microRNAs (41):
hsa-miR-122-3p, hsa-miR-1283, hsa-miR-1343-3p, hsa-miR-147b-3p, hsa-miR-155-5p, hsa-miR-192-5p, hsa-miR-1976, hsa-miR-210-3p, hsa-miR-215-5p, hsa-miR-23a-5p, hsa-miR-23b-5p, hsa-miR-24-3p, hsa-miR-2682-3p, hsa-miR-29a-3p, hsa-miR-30c-5p, hsa-miR-3199, hsa-miR-365a-5p, hsa-miR-365b-5p, hsa-miR-4252, hsa-miR-4279, hsa-miR-4297, hsa-miR-4437, hsa-miR-4520-5p, hsa-miR-4722-3p, hsa-miR-5088-5p,
hsa-miR-520a-5p, hsa-miR-520d-5p, hsa-miR-524-5p, hsa-miR-525-5p, hsa-miR-5581-5p, hsa-miR-561-5p, hsa-miR-6727-3p, hsa-miR-6742-3p, hsa-miR-6747-3p, hsa-miR-6781-3p, hsa-miR-6783-3p, hsa-miR-6847-3p, hsa-miR-6852-5p, hsa-miR-8052, hsa-miR-877-3p, hsa-miR-939-3p

microRNA set: succinate-semialdehyde dehydrogenase (NAD+) activity (GO:0004777)
